endocytosis
Arabidopsis thaliana, Gene Ontology annotations

A cellular process in which cells take up external materials or membrane constituents by the invagination of a part of the plasma membrane to form a new membrane-bounded vesicle.

Identifier: GO:0006897
Synonyms: endocytic import into cell; vesicle endocytosis
Parent terms: is a import into cell
Child terms with annotated genes: receptor-mediated endocytosis (43); pinocytosis (1)
Aspect: biological process
Evidence codes: IBA biological aspect of ancestor; IDA direct assay; IEA electronic annotation; IEP expression pattern; IMP mutant phenotype; ISS sequence or structural similarity

Genes annotated directly (18):
- ABCI18 (non-intrinsic ABC protein 4): involved in, IEA
- AMSH3 (associated molecule with the SH3 domain of STAM 3): acts upstream of or within, IMP PMID:20543027
- AT3G08530 (Clathrin, heavy chain): acts upstream of or within, IMP PMID:21551390 | involved in, IEA
- AT3G11130 (Clathrin, heavy chain): acts upstream of or within, IMP PMID:21551390 | involved in, IEA
- AT3G58600 (Adaptin ear-binding coat-associated protein 1 NECAP-1): involved in, IEA
- AT5G46630 (Clathrin adaptor complexes medium subunit family protein): acts upstream of or within, IDA PMID:23843604
- EHD1 (EPS15 homology domain 1): acts upstream of or within, IMP PMID:18547399 | involved in, IBA; IEA
- EHD2 (EPS15 homology domain 2): acts upstream of or within, IMP PMID:18547399 | involved in, IMP PMID:19936242; IBA; IEA
- FLOT1 (SPFH/Band 7/PHB domain-containing membrane-associated protein family): acts upstream of or within, IEP PMID:22589463
- GN (sec7 domain-containing protein): acts upstream of or within, IMP PMID:21118984 | involved in, IEA
- GNL1 (GNOM-like 1): involved in, IMP PMID:17653191; IEA
- GRV2 (DNAJ heat shock N-terminal domain-containing protein): acts upstream of or within, ISS PMID:15466218
- PIP5K4 (phosphatidyl inositol monophosphate 5 kinase 4): acts upstream of or within, IMP PMID:19033528
- SFC (ARF GTPase-activating protein): acts upstream of or within, IMP PMID:21118984
- SYP132 (syntaxin of plants 132): involved in, IMP PMID:38289468
- SYTA (synaptotagmin A): acts upstream of or within, IMP PMID:20133785
- TPLATE (ARM repeat superfamily protein): acts upstream of or within, IDA PMID:21187379 | involved in, IEA
- VPS34 (vacuolar protein sorting 34): acts upstream of or within, IDA PMID:17521408; IMP PMID:17521408 | involved in, IBA

Genes annotated directly: involved in, IBA (5):
- AT4G23460 (Adaptin family protein)
- AT4G11380 (Adaptin family protein)
- AT5G11490 (adaptin family protein)
- AT1G21630 (Calcium-binding EF hand family protein)
- PAT2 (protein affected trafficking 2)

Shown not to apply (1):
- AT4G02030 (Vps51/Vps67 family (components of vesicular transport) protein): involved in, IMP PMID:24757006

Further genes annotated to more specific terms (41):
- ADL6 (dynamin-like protein 6)
- alpha-ADR (alpha-adaptin)
- AT1G03050 (ENTH/ANTH/VHS superfamily protein)
- AT1G05020 (ENTH/ANTH/VHS superfamily protein)
- AT1G14686 (ENTH/ANTH/VHS superfamily protein)
- AT1G14910 (ENTH/ANTH/VHS superfamily protein)
- AT1G21660 (Chaperone DnaJ-domain superfamily protein)
- AT1G25240 (ENTH/VHS/GAT family protein)
- AT1G30280 (Chaperone DnaJ-domain superfamily protein)
- AT1G33340 (ENTH/ANTH/VHS superfamily protein)
- AT1G47830 (SNARE-like superfamily protein)
- AT1G68110 (ENTH/ANTH/VHS superfamily protein)
- AT2G01600 (ENTH/ANTH/VHS superfamily protein)
- AT2G01920 (ENTH/VHS/GAT family protein)
- AT2G20760 (Clathrin light chain protein)
- AT2G25430 (epsin N-terminal homology (ENTH) domain-containing protein / clathrin assembly protein-like protein)
- AT3G51890 (Clathrin light chain protein)
- AT4G02650 (ENTH/ANTH/VHS superfamily protein)
- AT4G12770 (Chaperone DnaJ-domain superfamily protein)
- AT4G12780 (Chaperone DnaJ-domain superfamily protein)
- AT4G25940 (ENTH/ANTH/VHS superfamily protein)
- AT4G32285 (ENTH/ANTH/VHS superfamily protein)
- AT4G34660 (SH3 domain-containing protein)
- AT4G36520 (Chaperone DnaJ-domain superfamily protein)
- AT4G40080 (ENTH/ANTH/VHS superfamily protein)
- AT5G10410 (ENTH/ANTH/VHS superfamily protein)
- AT5G22780 (Adaptor protein complex AP-2, alpha subunit)
- AT5G24710 (Transducin/WD40 repeat-like superfamily protein)
- AT5G35200 (ENTH/ANTH/VHS superfamily protein)
- AT5G57200 (ENTH/ANTH/VHS superfamily protein)
- AT5G57460 (muniscin carboxy-terminal mu-like domain protein)
- AT5G65370 (ENTH/ANTH/VHS superfamily protein)
- AUL1 (auxin-like 1 protein)
- CLC2 (Clathrin light chain protein)
- CPI1 (cyclopropyl isomerase)
- DL1 (dynamin-like protein)
- DL1B (DYNAMIN-like 1B)
- DL3 (dynamin-like 3)
- FLS2
- JAC1 (J-domain protein required for chloroplast accumulation response 1)
- PIP5K6 (Phosphatidylinositol-4-phosphate 5-kinase family protein)
